# RP11-448G15.3

Organism: Homo sapiens
Source: miEAA, NPInter mature

microRNAs (1):
- hsa-miR-106a-3p
